# nonsyndromic congenital nail disorder 4

Organism: Rattus norvegicus
Source: Alliance of Genome Resources disease annotations
Evidence codes: IEA electronic annotation

A nonsyndromic congenital nail disorder that is characterized by complete absence or severe hypoplasia of all fingernails and toenails without significant bone anomalies, and that has material basis in homozygous or compound heterozygous mutation in the R-spondin-4 gene on chromosome 20p13.

Associated genes (1):
- Rspo4 (R-spondin 4): implicated via orthology, IEA based on RSPO4 (Hsa)

Identifier: DOID:0080082
Synonyms: Anonychia; ANONYCHIA/HYPONYCHIA CONGENITA; anonychia congenita; ANONYCHIA TOTALIS; Hyponychia congenita; NDNC4
Parent terms: is a autosomal recessive disease; is a nonsyndromic congenital nail disorder
